calcineurin-mediated signaling
Homo sapiens, miEAA, miRPathDB GO Biological process mature

microRNAs (4):
hsa-miR-125a-5p, hsa-miR-143-3p, hsa-miR-744-5p, hsa-miR-187-3p
